ZNF628 (zinc finger protein 628)
Homo sapiens, ChEA3 tissue library, ovary

Content: genes co-expressed with the factor in samples of this tissue

Co-expressed genes (300):
LRFN3, PFKL, LBX2, PTGER1, KCNJ9, GTPBP6, MYPOP, RFX1, ZNF316, RNF224, TRMT61A, UCK1, NOSIP, CLIP3, CYP26C1, TMEM201, DGKZ, PALM3, ORAI1, ZSWIM4, PLEKHF1, RBBP8NL, MAP1S, MLC1, NCDN,
TMEM150B, TMEM175, C1orf159, EFEMP2, SNX21, MGRN1, LTC4S, INTS1, ALG12, PEX10, AC018892.9, NCOR2, ULK1, RP11-803A13.1, COL6A2, CRIPAK, TLX2, PIGQ, SLC6A8, TUBGCP2, HSPBP1, MOB2, RP11-405F3.2, ATN1, ESPN,
TCHH, SIX5, ZSWIM9, LRRC71, UNC93B7, GATD3, DSPP, SLC2A6, COL6A1, MED26, ABHD16B, SLC19A1, LRP3, PTPN23, IRAK1, MATN4, ZNF513, DMWD, PRDM15, WIZ, FBXW5, WDR6, SLC35H1, LRPAP1, RP11-536C10.21,
FZD10, RAB40C, LCNL1, PLXNA1, ADGRL1, TMEM86B, ANP32CP, MADCAM1, RP11-537H15.4, GLI4, CHERP, CHPF, RP11-578F21.2, CLDN3, EPS8L2, ARFRP1, BRD4, PHRF1, KCNJ12, QTRT1, KRTAP10-4, CD276, RPTOR, NELFB, ACTL10,
CCDC74B, ERF, VPS9D1, RP11-475E11.9, EMC10, ZSCAN25, PKN1, ZIC1, LCN8, PRDM16, CTD-2547E10.3, TMEM198, GPR137, AKT1, RP11-262H14.5, PLEKHG5, LIMS2, ADRM1, TCEA2, WDR18, RP11-21G15.1, LCN10, BTBD2, LAMA5, TSSC4,
ZNF444, EPN1, POMGNT2, ADRA2C, TAB1, PNKP, RP5-1100E15.4, LCE1E, CICP14, CH507-9B2.5, CCDC71, IKBKG, MED16, FLG, PDZD4, SCRN2, RAMP1, WFS1, FAAP100, CACNA2D2, B4GALNT4, NEU4, PCGF2, RIPOR3, ARRDC1,
DNAJC5, SLC10A3, ALKBH4, XXCOS-LUCA11.5, ZBTB45P1, IDUA, BRME1, MIB2, DGKQ, KCNT1, DENND4B, POLD1, ZNF598, NTN3, ABCD1, ANKRD20A11P, MPP3, OTUB1, DCAF15, ATP13A1, SCRIB, U2AF2, RNF26, LLGL1, TTYH3,
HCFC1, E4F1, CTD-2105E13.6, FIZ1, NEURL2, GPR146, TNFRSF25, BRF1, TMEM79, ZNHIT2, RTEL1-TNFRSF6B, SYNGR1, IRF2BP1, SUSD2, TSPEAR, SLC26A1, PRRG2, LMX1B, DMPK, CEL, KIAA2013, CICP1, DIPK1B, WDR24, KLHL25,
H4C14, SH3TC1, FSCN2, LFNG, DDX54, FGFRL1, RUNX3, CFAP410, FAM43A, CHFR, SCARF2, OSBPL7, BRAT1, ARFGAP1, PNMA6A, OVOL3, GMPPB, TSC2, MGAT3, PRR7, CCDC85C, ABHD8, GIPC1, PWWP2B, CORO1B,
ZNF71, ZNF668, TMEM259, SLC66A1, ZNF787, NCKIPSD, TAS1R1, CEP131, NTMT1, UBALD1, GJC2, SLC12A7, SH3GL1, TMEM39B, VPS51, THAP4, CHMP1A, CC2D1A, INPP5E, FNDC11, CCNO, LRRC14, RNF126, ARHGEF17, H2AX,
FAM174C, DHRS4, INF2, GET4, SYS1, NOXA1, FASN, TRIM46, TPO, RTN4R, RABL6, TBL3, RNH1, DDX11, BCL9L, JAG2, QRFP, SNX8, AKAP8L, RP11-123G9.1, NDOR1, RBM38, AMDHD2, ZMIZ2, MUC5B,
TSSK1B, NUDT14, ZNF324, NPRL3, PML, PCNX3, ASPSCR1, ACOT8, NACC1, TELO2, CCNQ, TEDC1, CAPN10, RBM14, CPLANE2, CASKIN2, TOLLIP, TRMT1, NPEPL1, SLC25A47P1, DVL1, MTG1, HIC2, MC1R, RUNX1
